Organism: Xenopus laevis
Source: Alliance of Genome Resources disease annotations
Evidence codes: IEA electronic annotation

Associated genes (2):
- gpr68.S (G protein-coupled receptor 68 S homeolog): implicated via orthology, IEA based on GPR68 (Hsa)
- gpr68.L (G protein-coupled receptor 68 L homeolog): implicated via orthology, IEA based on GPR68 (Hsa)

Disease: amelogenesis imperfecta type 2A6
An amelogenesis imperfecta that is characterized by enamel of normal thickness that is hypomineralized and has a mottled appearance and that has material basis in homozygous mutation in the G protein-coupled receptor-68 (GPR68) on chromosome 14q32.
Identifier: DOID:0080960
Synonyms: AI2A6; Amelogenesis Imperfecta Hypomaturation Type, 2A6; Amelogenesis Imperfecta, Hypomaturation Type, IIA6
Parent terms: is a autosomal recessive disease; is a Amelogenesis Imperfecta Hypomaturation Type
